# MAP2K6 (mitogen-activated protein kinase kinase 6)

Organism: Homo sapiens
Source: KEA3, STRING.bind library
Content: physical partners from STRING

Interacting proteins (17):
MAPK6 MAP3K5 DCTN1 RACK1 MAP2K3 MAPK7 LRRK2 MAPK13 MAPK11 MAPK1 MAPK12 MAPK15 MAP2K4 MAPK4 MAPKAPK2 MAPK3 MAPK14
